Organism: Homo sapiens
Source: ChEA3 tissue library, fibroblast
Content: genes co-expressed with the factor in samples of this tissue

Co-expressed genes (300):
VWA8P1, RP11-552E4.3, AGBL3, MSS51, MTND5P29, EIF5A2, CRYZP1, AC019181.3, RPL9P3, RP5-1158E12.2, RPSAP20, TMEM62, S100A5, CHRNA10, ACAT1, DNAH1, RP1-130L23.1, MTND4LP1, RP11-29O6.2, SNRNP27, MTCYBP4, PAFAH2, OR10AA1P, AC018463.5, RP1-6P5.2,
CFAP144P1, SCRN3, STARD4, COX7CP1, MTIF3, UCHL3, RGPD1, MRPL50, KRT18P55, SAR1B, PSMG3, RP11-216N14.7, OSTCP8, KMT5B, SRMP2, MTF2, MAPK1IP1L, MNAT1, MTO1, LL0XNC01-116E7.5, CIMAP2, RGPD2, YJEFN3, PCNX4, RPL18AP2,
RBM48, HNRNPA1P76, OFCC1, PKD1L1, EFCAB7, USPL1, SPATA3, RAPGEFL1, BDP1, VPS25, CHP1, NPM1P2, BAG4, MTHFD2L, PTBP2, MTCYBP28, FAF2, RNF2, DKC1, PPP2R2A, NDUFB3, RP11-290L7.5, SUB1P1, TMEM126A, RP3-454G6.2,
SKP1, NAA15, FANCD2OS, MTND2P9, UTP15, CHIC2, CAPZA2, ATRX, PABPC1L2A, SNX13, GRAMD4P7, TRNAU1AP, ZNF805, PSMA2, GRAMD2A, RPSAP24, NFU1, COX16, SEC22B, MICU3, ARHGEF37, TCEAL9, RP11-598P20.3, THUMPD1, TASL,
NDUFA5, ING3, RP11-690D19.1, RPL15P21, SULT1C5P, KIAA1586, SPTLC3, BMS1P7, YTHDC2, CCDC148, RP11-436J20.1, POLR2K, TMEM18, TPMT, RP11-362F19.2, ARSG, BNIP2, RPL7P58, FAM120AOS, DCUN1D4, RAB8A, ARL11, EIF2S3, RP11-572P18.1, RUBCN,
WDR59, EIF4E, SCHIP1, PTS, C1GALT1C1, STRN3, CABP4, LZIC, CTD-2554C21.2, METTL21EP, RP11-552J9.12, CSNK1A1, LYPLAL1, ZNF766, EIF3M, ERGIC2, METTL5, BET1, OSTC, IL15, TLK1, NAA20, AASDHPPT, TRMT61B, PPIAP32,
LSM8, ARL1, MIER1, PRDX3, WTAP, ASF1A, DCUN1D1, TEN1-CDK3, THOC5, PPIL3, NDUFV2P1, ZNF260, PHACTR2, CFL2, MRPL1, OR52H1, PSMA4, AC073333.1, SLC35B3, APIP, PTEN, SEC14L5, RP11-174O3.3, PGM3, SPCS2,
C6orf62, SS18L2, MOB1A, MBD5, DDAH1, MRPL13, LPAL2, ZNF274, MRPS10, SRSF3, BTF3L4, RP1-76C18.1, DUSP11, TMEM33, ENY2, PCDHB3, ZNF124, SSBP2, EFHC1, RAB18, EEF1E1, KIAA1614, COMMD8, KARS1P1, ARID4B,
TGM5, SUMO1, HPF1, PSMG2, PAIP2, TRMT10C, UTP6, UBE2V2, GGPS1, TRMT5, PPIL4, TMEM150B, MORF4L1, C11orf58, MTPAP, TOMM5, HMGN2P28, RP11-113D6.10, MORF4L2, DNAJB13, WASHC3, NUDCD2, RPL7P41, VTA1, RP11-841C19.1,
BZW1, PIGP, PCNP, DPH3, RP11-159F24.2, TMIGD2, HIGD1AP16, RO60, DLD, CTC-281F24.3, COX5BP2, SPATA6L, RP11-18B3.3, TMEM60, SKIL, PRTFDC1, RWDD4P2, HIGD1A, PRELID3B, TMEM14A, ZNF157, VPS29, CAPZA1, PAFAH1B2, RPL3P11,
PIP4K2A, UBE2D3, MRPL22, NDUFB5, RLIG1, CACUL1, DNTTIP2, DBIL5P2, OTUD6A, MRPS18C, ASB9P1, CMC1, C1orf52, SMIM8, UTP11, SUB1, ZNF442, CNEP1R1, RAP1B, RBIS, SDF2, SLC36A2, JAGN1, SEPTIN7, SCFD1,
TXNDC9, NME7, AEBP2, PSMC6, RPL17P44, SOX7, SMN2, ARMCX1, IDNK, CHMP5, APOC4, TMEM167A, LDB2, DPYSL2, RPL21P110, PIK3C2G, TMA16P1, IFT20, LIN7C, SENP7, H3-3B, OR4A14P, AK6, RWDD4, UBE2B

Transcription factor: MYNN (myoneurin)
